Organism: Homo sapiens
Source: Enrichr library Jensen COMPARTMENTS
Set type: proteins located in a subcellular compartment
Resource: http://compartments.jensenlab.org/

Genes (12):
DERL2 EDEM1 EDEM2 EDEM3 ERLEC1 FBXO6 MAN1B1 OS9 RHBDD1 SYVN1 UGGT1 UGGT2

Gene list: Endoplasmic reticulum quality control compartment
